Organism: Xenopus tropicalis
Source: Gene Ontology annotations
Aspect: biological process
Evidence codes: IBA biological aspect of ancestor

Genes annotated directly (2):
- LOC100492758 (thyroid adenoma-associated protein homolog): involved in, IBA
- thada (THADA, armadillo repeat containing): involved in, IBA

Further genes annotated to more specific terms (1):
- ftsj1 (FtsJ RNA methyltransferase homolog 1)

GO term: tRNA nucleoside ribose methylation
The process that results in the modification of the sugar of a nucleoside in tRNA at the 2'O position.
Identifier: GO:0002128
Parent terms: is a tRNA methylation
Child terms with annotated genes: wobble position ribose methylation (1)
